GNB4 (Homo sapiens): relations recorded in curated interaction databases

GNB4 interacts with ABCE1 (BioGRID) [PMID 25659154]; ADRB2 (BioGRID) [PMID 23798571]; ANKRD12 (BioGRID) [PMID 26186194]; ANLN (BioGRID) [PMID 31586073]; ARIH1 (BioGRID) [PMID 27565346]; BMI1 (IntAct) [PMID 34316702]; CASP6 (IntAct) [PMID 32814053]; CCNL2 (BioGRID) [PMID 26186194]; CD177 (IntAct) [PMID 21193407]; CDC42 (BioGRID) [PMID 31871319]; CDK18 (IntAct/BioGRID) [PMID 23602568]; CEP97 (BioGRID) [PMID 22261722]; CFH (BioGRID) [PMID 34943047]; CHMP4B (BioGRID) [PMID 31586073]; CIT (BioGRID) [PMID 31586073]; CTSL (BioGRID) [PMID 34709727]; CUL4A (BioGRID) [PMID 25982117]; CYB5R3 (BioGRID) [PMID 31536960]; CYP2S1 (IntAct/BioGRID) [PMID 28514442]; DFFA (BioGRID) [PMID 26186194]; DOT1L (BioGRID) [PMID 35850772]; DUSP4 (IntAct/BioGRID) [PMID 31980649]; ECT2 (BioGRID) [PMID 31586073]; ERBB2 (IntAct) [PMID 24189400]; ESR1 (IntAct/BioGRID) [PMID 21182205, 26487511].
GNB4 interacts with ESRRB (BioGRID) [PMID 24189400]; FANCD2 (BioGRID) [PMID 31180492]; FBXO6 (BioGRID) [PMID 22268729]; FKBPL (IntAct) [PMID 25036637]; FZD10 (IntAct/BioGRID) [PMID 28514442]; GALK2 (IntAct/BioGRID) [PMID 28514442, 33961781]; GJB7 (IntAct/BioGRID) [PMID 28514442]; GNA11 (BioGRID) [PMID 26344197]; GNA13 (BioGRID) [PMID 33961781]; GNAI1 (IntAct/BioGRID) [PMID 16371464, 26186194, 28514442, 33961781]; GNAI2 (IntAct/BioGRID) [PMID 16371464, 26186194, 28514442, 33961781]; GNAI3 (IntAct/BioGRID) [PMID 16371464, 26186194, 28514442, 33961781]; GNAQ (BioGRID) [PMID 26344197]; GNAS (IntAct/BioGRID) [PMID 26186194, 28514442, 33961781]; GNB1 (BioGRID/HPRD) [PMID 12486123, 35271311]; GNB2 (HPRD) [PMID 12486123]; GNB3 (HPRD) [PMID 12486123]; GNG10 (BioGRID/HPRD) [PMID 12486123, 12782285, 33961781]; GNG11 (BioGRID/HPRD) [PMID 12486123, 12782285]; GNG12 (BioGRID/HPRD) [PMID 10409705, 12486123, 12782285]; GNG13 (BioGRID/HPRD) [PMID 10570481, 12486123, 12782285]; GNG2 (BioGRID/HPRD) [PMID 8636150, 10339615, 12486123, 12782285, 16301321, 19376773 and 1 more]; GNG3 (IntAct/BioGRID/HPRD) [PMID 8636150, 12486123, 12782285, 28514442, 33961781]; GNG4 (IntAct/BioGRID/HPRD) [PMID 8636150, 12486123, 12782285, 28514442, 33961781]; GNG5 (BioGRID/HPRD) [PMID 8636150, 12486123, 12782285, 33961781].
GNB4 interacts with GNG7 (BioGRID) [PMID 8636150, 12782285]; GNG8 (BioGRID/HPRD) [PMID 12486123, 12782285, 33961781]; GNGT1 (BioGRID/HPRD) [PMID 12486123, 12782285, 33961781]; GNGT2 (BioGRID/HPRD) [PMID 8636150, 12486123]; GPR161 (IntAct/BioGRID) [PMID 28514442]; H3C1 (IntAct/BioGRID) [PMID 25281560]; H3C10 (IntAct/BioGRID) [PMID 25281560]; H3C11 (IntAct/BioGRID) [PMID 25281560]; H3C12 (IntAct/BioGRID) [PMID 25281560]; H3C2 (IntAct/BioGRID) [PMID 25281560]; H3C3 (IntAct/BioGRID) [PMID 25281560]; H3C4 (IntAct/BioGRID) [PMID 25281560]; H3C6 (IntAct/BioGRID) [PMID 25281560]; H3C7 (IntAct/BioGRID) [PMID 25281560]; H3C8 (IntAct/BioGRID) [PMID 25281560]; HDAC6 (BioGRID) [PMID 35676659]; HK1 (IntAct/BioGRID) [PMID 29568061]; HOXB5 (IntAct/BioGRID) [PMID 26186194, 28514442]; KCND2 (IntAct/BioGRID) [PMID 28514442]; KCNJ5 (IntAct/BioGRID) [PMID 28514442]; KCTD17 (BioGRID) [PMID 34342229]; KCTD2 (BioGRID) [PMID 34342229]; KCTD5 (BioGRID) [PMID 34342229]; KIF14 (BioGRID) [PMID 31586073]; KIF20A (BioGRID) [PMID 31586073].
GNB4 interacts with KLF16 (IntAct/BioGRID) [PMID 35140242]; LAMP2 (IntAct) [PMID 32814053]; LIMCH1 (BioGRID) [PMID 26186194]; LRRIQ3 (BioGRID) [PMID 26186194]; MBD3L1 (BioGRID) [PMID 26186194]; MEIS2 (BioGRID) [PMID 26186194]; MGST1 (BioGRID) [PMID 31536960]; MTCH1 (BioGRID) [PMID 32877691]; MTNR1A (IntAct/BioGRID/HPRD) [PMID 17215244, 26514267]; MTNR1B (IntAct/BioGRID/HPRD) [PMID 17215244, 26514267]; MYC (BioGRID) [PMID 35013218]; NME2 (HPRD) [PMID 12486123]; NMRAL1 (BioGRID) [PMID 31796584]; NPC1 (BioGRID) [PMID 33144569]; NR2E1 (BioGRID) [PMID 26186194]; NTRK3 (IntAct/BioGRID) [PMID 28514442]; NUDC (IntAct) [PMID 25036637]; OCIAD1 (BioGRID) [PMID 32877691]; PACC1 (IntAct/BioGRID) [PMID 28514442]; PAN2 (BioGRID) [PMID 23398456]; PATJ (IntAct) [PMID 28514442]; PDCL (BioGRID) [PMID 19376773]; PFDN5 (IntAct) [PMID 25036637]; PLEKHG5 (IntAct/BioGRID) [PMID 28514442]; POLR2A (IntAct) [PMID 36841480].
GNB4 interacts with PRC1 (BioGRID) [PMID 31586073]; PRKN (BioGRID) [PMID 35256949]; PTEN (BioGRID) [PMID 26561776]; PTP4A2 (IntAct/BioGRID) [PMID 27880917]; RAC1 (BioGRID) [PMID 31871319]; RAC2 (BioGRID) [PMID 31871319]; RAC3 (BioGRID) [PMID 31871319]; RD3 (BioGRID) [PMID 26186194]; RGS6 (BioGRID) [PMID 10339615]; RHOA (BioGRID) [PMID 31871319]; RHOB (BioGRID) [PMID 31871319]; RHOC (BioGRID) [PMID 31871319]; RHOG (BioGRID) [PMID 31871319]; RHOH (BioGRID) [PMID 31871319]; RHOJ (BioGRID) [PMID 31871319]; RIPK3 (IntAct) [PMID 14743216]; RND2 (BioGRID) [PMID 31871319]; RSBN1 (IntAct/BioGRID) [PMID 28514442]; SDC1 (IntAct/BioGRID) [PMID 28514442, 33961781]; SERHL2 (IntAct/BioGRID) [PMID 28514442]; SH3GLB1 (IntAct) [PMID 32814053]; SKA3 (BioGRID) [PMID 33106477]; SLC25A4 (BioGRID) [PMID 31536960]; SLC30A4 (BioGRID) [PMID 26186194]; TFAP4 (IntAct/BioGRID) [PMID 28514442].
GNB4 interacts with TFCP2 (BioGRID) [PMID 31501420]; TMEM106B (BioGRID) [PMID 33545068]; TMEM185A (BioGRID) [PMID 26186194]; TOMM5 (BioGRID) [PMID 31536960]; TRIM25 (IntAct) [PMID 22810585]; TRIM67 (BioGRID) [PMID 36215168]; TSPAN17 (BioGRID) [PMID 26186194]; TUBA1B (HPRD) [PMID 8636150, 12486123]; UBQLN2 (BioGRID) [PMID 30442662]; USP14 (BioGRID) [PMID 30425250]; VDAC1 (BioGRID) [PMID 31536960]; VDAC2 (BioGRID) [PMID 31536960]; VDAC3 (BioGRID) [PMID 31536960]; XPO1 (BioGRID) [PMID 26673895]; YAP1 (BioGRID) [PMID 31501420]; ZDHHC5 (IntAct) [PMID 31402609].
GNB4 is in a complex with GNAI1 (CORUM) [PMID 25733868]; GNAS (CORUM) [PMID 25733868]; GNG10 (CORUM) [PMID 25733868]; GNG11 (CORUM) [PMID 25733868]; GNG12 (CORUM) [PMID 25733868]; GNG13 (CORUM) [PMID 25733868]; GNG2 (CORUM) [PMID 25733868]; GNG3 (CORUM) [PMID 25733868]; GNG4 (CORUM) [PMID 25733868]; GNG5 (CORUM) [PMID 25733868]; GNG7 (CORUM) [PMID 25733868]; GNG8 (CORUM) [PMID 25733868]; GNGT1 (CORUM) [PMID 25733868].